# suppressor

Organism: Homo sapiens
Source: Harmonizome dataset Phosphosite Textmining Biological Term Annotations
Set type: biological term
Association: protein-biological term associations by occurrence of biological term in abstracts of publications describing phosphosite on protein
Measurement: association by text-mining

Genes (278):
AATF, ACACA, ADD1, ADD3, AGAP2, AKAP12, AKT1, AKT1S1, APBB1, APC, AR, ARAF, ARHGDIB, ARHGEF4, ARID4A, ATF2, ATM, ATR, AURKA, AURKB, BAD, BANP, BARD1, BCAR1, BCL2,
BCL2L1, BECN1, BMI1, BRCA1, BRCA2, BRIP1, BRSK1, BTG1, CAMK2A, CARD9, CBL, CCND1, CDC25A, CDC25C, CDC73, CDH1, CDK1, CDK2, CDK2AP1, CDK5, CDKN1A, CDKN1B, CDKN2A, CEACAM1, CEBPB,
CENPA, CFL1, CHEK1, CHEK2, CHUK, CLK2, COP1, CREB1, CREM, CRK, CSF1R, CSF3R, CTNNB1, CUL5, CYLD, DAP, DAPK1, DBN1, DLC1, DLG1, DYRK2, E2F1, EGFR, EIF2S1, EIF4E,
EIF4EBP1, ELK1, ENG, EPOR, ERBB2, ERRFI1, ESR1, ETV1, ETV6, EXOSC9, EZR, FADD, FBXO31, FBXW7, FES, FHIT, FLCN, FLT3, FMR1, FOXO1, FOXO3, FOXO4, GHR, GRB10, GRIA1,
GSK3A, GSK3B, GTF2A1, H2AX, H3C1, HNRNPL, HSPB1, IFNGR1, IL6ST, INCA1, ING1, INSR, IRS1, ITGB1, ITPR1, ITPR2, JAK1, JAK2, JUN, JUNB, JUND, KCNJ1, KDR, KIF2C, KIT,
KLF5, KSR1, LATS1, LATS2, LCK, LEPR, LIMA1, LIMK1, LIMK2, LLGL1, LRP6, LYN, MAGEA11, MAP2K1, MAP2K4, MAP3K5, MAPK1, MAPK14, MAPK3, MAPK7, MAPK8, MAPK9, MAPT, MARK1, MARK2,
MARS1, MCC, MCL1, MCM2, MDM2, MDM4, MEN1, MET, MFN2, MIF, MRTFA, MTOR, MXD1, MYC, MYL12B, NCOA3, NDRG1, NF1, NF2, NKX3-1, NME1, NME2, NME3, NOS3, NPM1,
NR5A1, NUAK1, OPRK1, PAG1, PAK1, PAWR, PCGF6, PDCD4, PDHA1, PDLIM2, PDPK1, PGAM1, PHF20, PHGDH, PIAS1, PIN1, PLCG1, PML, POLR2A, PPP1R12A, PPP2CA, PPP2R5C, PRKAA1, PRKAA2, PRKACA,
PRKCD, PRKCE, PRKG2, PRLR, PTEN, PTK2, PTPN11, PXN, RAD17, RAD52, RAF1, RALA, RAP1A, RAP1GAP, RASSF1, RB1, RBBP8, RBL1, RBL2, RBM4, RBPJ, RELA, RPA2, RPS6, RPS6KB1,
RPTOR, RRAD, RUNX3, SAV1, SCRIB, SIAH1, SIAH2, SIKE1, SIRT1, SMAD3, SMAD4, SNAI1, SNCB, SNRK, SOCS3, SPRY2, SPSB1, SRC, SSB, SSH1, STAT1, STAT2, STAT3, STAT5A, STAT5B,
STK11, STK3, STK38, STRADA, SUFU, SUGT1, SYK, TAGLN2, TCF3, TOP1, TOPORS, TP53, TP73, TRIP10, TSC1, TSC2, UGT2B7, UIMC1, ULK3, USF1, USP10, VHL, WT1, WWC1, WWOX,
YAP1, YWHAG, ZBTB16
